GO term: antigen binding
Species: Rattus norvegicus
Database: Gene Ontology annotations
Description: Binding to an antigen, any substance which is capable of inducing a specific immune response and of reacting with the products of that response, the specific antibody or specifically sensitized T-lymphocytes, or both. Binding may counteract the biological activity of the antigen. Antigen binding by an MHC protein complex allows the antigen to be displayed to a T cell or NK cell.
Identifier: GO:0003823
Parent terms: is a binding
Child terms with annotated genes: lipid antigen binding (2); peptide antigen binding (38); protein antigen binding (11)
Aspect: molecular function
Evidence codes: IBA biological aspect of ancestor; IDA direct assay; IEA electronic annotation; IPI physical interaction; ISO sequence orthology; ISS sequence or structural similarity; TAS traceable author statement

Genes annotated directly (16):
- Lck (LCK proto-oncogene, Src family tyrosine kinase): enables, IPI with Cd2 PMID:18178839; IEA
- Cd40 (CD40 molecule): enables, IDA PMID:22355605
- Igh-6 (immunoglobulin heavy chain 6): enables, IBA; IEA
- Igg-2a (gamma-2a immunoglobulin heavy chain): enables, IBA; IEA
- Tspan4 (tetraspanin 4): enables, IEA; ISO
- C3 (complement C3): enables, ISS; ISO
- Gp2 (glycoprotein 2): enables, ISO
- C4a (complement C4A (Rodgers blood group)): enables, ISS; ISO
- Ep300 (EP300 lysine acetyltransferase): enables, IDA PMID:9252373
- RT1-L3 (RT1 class Ib, locus L3): enables, TAS PMID:15034685
- Klrh1 (killer cell lectin-like receptor subfamily H, member 1): enables, IDA PMID:11994469
- Spon2 (spondin 2): enables, IEA; ISO
- Topors (TOP1 binding arginine/serine rich protein, E3 ubiquitin ligase): enables, IEA; ISO
- Itga4 (integrin subunit alpha 4): enables, IPI with Cd9 PMID:20124479; IPI with Cd151 PMID:20124479
- C4b (complement C4B): enables, ISS; ISO
- Abo (ABO, alpha 1-3-N-acetylgalactosaminyltransferase and alpha 1-3-galactosyltransferase): enables, ISO

Genes annotated directly: enables, IBA (20):
AABR07065781.1 AABR07065789.1 AABR07065812.2 AABR07065813.1 ENSRNOG00000062820 ENSRNOG00000063341 ENSRNOG00000065040 ENSRNOG00000065406 ENSRNOG00000066926 ENSRNOG00000067643 ENSRNOG00000067766 ENSRNOG00000069940 ENSRNOG00000070415 ENSRNOG00000070986 Fcna Fcnb Ighl4 Iglc1 Igll1 LOC103692741

Further genes annotated to more specific terms (48):
- H2-m10.6l (histocompatibility 2, M region locus 10.6 like)
- ENSRNOG00000065367
- Slc7a8 (solute carrier family 7 member 8)
- AABR07017838.1
- Ppp2r1a (protein phosphatase 2 scaffold subunit A alpha)
- Ep400 (E1A binding protein p400)
- RT1-Db1 (RT1 class II, locus Db1)
- RT1-M2 (RT1 class Ib, locus M2)
- Hnrnpm (heterogeneous nuclear ribonucleoprotein M)
- ENSRNOG00000069768
- RT1-Da (RT1 class II, locus Da)
- RT1-Ha (RT1 class II, locus Ha)
- ENSRNOG00000068772
- Cd1d1 (CD1d1 molecule)
- Tap2 (transporter 2, ATP binding cassette subfamily B member)
- RT1-CE5 (RT1 class I, locus CE5)
- LOC134482030 (basement membrane-specific heparan sulfate proteoglycan core protein-like)
- Psap (prosaposin)
- RT1-M6-2 (RT1 class I, locus M6, gene 2)
- Plg (plasminogen)
- ENSRNOG00000069821
- ENSRNOG00000066538
- Tap1 (transporter 1, ATP binding cassette subfamily B member)
- ENSRNOG00000070979
- Maml1 (mastermind-like transcriptional coactivator 1)
- Tapbp (TAP binding protein)
- Slc7a5 (solute carrier family 7 member 5)
- RT1-Ba (RT1 class II, locus Ba)
- Klrd1 (killer cell lectin like receptor D1)
- Sirpa (signal-regulatory protein alpha)
- Slc7a9 (solute carrier family 7 member 9)
- Trav19
- Ppp2ca (protein phosphatase 2 catalytic subunit alpha)
- RT1-M1-5 (RT1 class I, M1, gene 5)
- B2m (beta-2 microglobulin)
- Dhcr24 (24-dehydrocholesterol reductase)
- RT1-B (RT1 class II, locus B)
- ENSRNOG00000066720
- Klrc2 (killer cell lectin like receptor C2)
- RT1-A (RT1 class I, locus A)
- RT1-A2 (RT1 class Ia, locus A2)
- AABR07017770.2
- AABR07017733.1
- ENSRNOG00000066599
- RT1-M3-1 (RT1 class Ib, locus M3, gene 1)
- RT1-CE16 (RT1 class I, locus CE16)
- AABR07017874.1
- RT1-Bb (RT1 class II, locus Bb)
